# Prostate LNCaP BTO:0001321 LnCap R1

Organism: Homo sapiens
Source: Enrichr library ProteomicsDB 2020
Set type: proteins with high abundance in a cell line or tissue by mass spectrometry
Resource: https://www.proteomicsdb.org/

Genes (576):
AARS1 ABAT ABCC4 ABCD1 ABHD10 ABHD11 ABHD5 ACAA1 ACAD8 ACAD9 ACADSB ACADVL ACAT1 ACO2 ACOT1 ACP3 ACSL1 ACSM3 ACY1 ADAM15 ADAT1 ADCK1 AFG3L2 AHDC1 AIDA
AIFM1 AK3 AK4 AKR1A1 ALDH1A2 ALDH1B1 ALDH3A2 ALDH6A1 ALDH9A1 ALG11 ALG9 AMACR AMZ2 ANK3 AP1S1 APEX1 APMAP ARB2A ARF4 ARFGEF3 ARFRP1 ARG2 ARHGAP39 ARHGEF17 ARL6IP5
ARMC10 ARVCF ASAH1 ASNS ATP1B1 ATP5F1C ATP5F1D ATP5MG ATP5PB ATP5PO ATP7A ATPAF2 AUH B3GALT6 BARD1 BCAT2 BCOR BNIP3L BPHL BPNT2 BRD1 CAB39L CARS2 CASZ1 CAT
CBFA2T2 CBR4 CBX6 CCDC47 CD9 CDH1 CEBPB CEP44 CGREF1 CHCHD4 CHDH CIRBP CISD1 CISD2 CISD3 CKB CKMT1B CLGN CLPP CMBL CMC2 CNDP2 CNPY2 COG1 COG2
COG3 COX4I1 COX5B COX6C CPNE3 CPT2 CROT CSPP1 CTBS CTNNA1 CTNNA2 CTNNB1 CUL5 CYB561 CYB5R1 CYC1 CYCS DBT DCAF16 DCAKD DCXR DECR2 DEGS1 DGKE DGKH
DHODH DHRS13 DHRS4 DHRS7 DHX9 DKC1 DLAT DLD DLST DMAC2L DNAJC19 DNAJC25 DOLPP1 DPP7 DRAP1 DSC1 DTNB DYNLT3 ECH1 ECHDC3 ECHS1 ECI1 ECI2 EEF1A2 EIF1AY
ENGASE ENTPD6 EPHX1 EPHX2 EPRS1 ERG28 ERGIC1 ERLIN2 ERP44 ESD ETFA ETFB ETFDH EVI5 EXD2 FAAH FAAP100 FAM120C FAM162A FARP2 FBL FBXL8 FBXO11 FBXO44 FCER1G
FECH FH FIS1 FOXA1 FOXRED2 FTH1 FXN GALNT3 GALNT7 GAMT GATAD1 GBA1 GBA2 GCAT GDF15 GDPD1 GFER GFM2 GGCT GHITM GNL3 GOLGA1 GOT1 GOT2 GPT2
GRB10 GRHL2 GRHPR GSR GSTZ1 GTF2IRD1 GTPBP10 GULP1 GUSB H2AC21 HACD3 HADHA HADHB HAGH HDDC3 HEBP2 HEXB HIBADH HINT2 HINT3 HRAS HSD11B2 HSD17B8 HSPE1 IAH1
IARS2 IBA57 ICA1 IDH2 IER3IP1 IFT57 IFT81 ILF3 IMPACT INTS8 ISCA1 ISOC2 ITGB8 IVD KAT2A KCNK1 KDM6A KIAA1191 KIF5A KRT9 L2HGDH LAMP2 LARP6 LATS1 LENG9
LETM1 LIMCH1 LMTK2 LONP1 LONP2 LPCAT3 LSM4 LYPLAL1 LYRM7 LYST MACROH2A1 MACROH2A2 MAL2 MANBA MANSC1 MAOA MAOB MARCHF5 MARS2 MB MBLAC2 MBOAT2 MBTD1 MCAT MDH2
MECR MEST METTL17 MGST1 MIF MMAB MME MPI MRPL10 MRPL21 MRPL23 MRPL33 MRPL37 MRPL4 MRPL41 MRPL47 MRPL51 MRPL55 MRPL57 MRPS14 MRPS17 MRPS34 MRPS6 MT-ATP6 MT-ATP8
MT-CO1 MT-CO2 MT-ND1 MT-ND3 MT-ND4 MTCH2 MTFMT MTG1 MTX3 MYO6 NAAA NAGA NANS NARS1 NAXE NDEL1 NDRG2 NDUFA1 NDUFA10 NDUFA11 NDUFA13 NDUFA5 NDUFA8 NDUFA9 NDUFAB1
NDUFAF5 NDUFAF6 NDUFB11 NDUFB3 NDUFB9 NDUFC1 NDUFS1 NDUFS2 NDUFS3 NDUFS7 NDUFV1 NFIA NFIX NFYC NIPSNAP1 NIPSNAP2 NIPSNAP3A NME3 NME6 NOP56 NOP58 NPM3 NRP1 NSA2 NT5DC2
NTPCR NUCB2 NUDT14 NUDT19 NUDT2 NUDT8 NUMA1 OCIAD2 OGDH OGDHL OMA1 OPLAH OSBPL5 OXCT1 OXSM PARN PARS2 PC PCCA PCCB PCK2 PDF PDHA1 PDHB PDHX
PDYN PEBP1 PHB1 PHB2 PHF12 PHF21A PHGDH PHYH PICK1 PIGG PIGX PLCB4 PLGRKT PLXNA2 PMPCA PNPLA8 PNPO POMGNT1 POP5 PPA2 PPOX PRDX2 PRDX3 PRDX4 PRDX5
PRKACB PRKD1 PRKDC PRMT6 PRSS8 PRUNE2 PSAP PSAT1 PSPH PTGFRN PTPMT1 PTRH1 PURA PYCR1 PYCR2 PYCR3 R3HDM4 RAD23B RANBP6 RBFA RBKS RBM47 RBX1 RDH11 REPS2
REST RGL2 RHOT1 RMDN3 RPF2 RPL19 RPL22L1 RPP40 RPS27L RPS5 RPS7 RTN1 RTN3 RTTN RUNDC1 SCARB2 SCP2 SCRN3 SDHC SDR39U1 SDSL SEC13 SEC22A SEC23A SEC61B
SEC63 SELENBP1 SENP6 SETD7 SEZ6L2 SF3B4 SFT2D3 SFXN1 SFXN2 SFXN3 SFXN4 SGPL1 SGSM3 SHMT2 SIAE SIK2 SIRT3 SLC25A1 SLC25A10 SLC25A11 SLC25A15 SLC25A16 SLC25A21 SLC25A22 SLC25A35
SLC25A4 SLC30A5 SLC30A6 SLC30A7 SLC30A9 SLC33A1 SLC35A3 SLC37A4 SLC7A1 SLC9A1 SMAD1 SMPD1 SMPDL3B SNRPD2 SNTB2 SNU13 SNX14 SORD SPNS1 SPRYD4 SPRYD7 SPTBN2 SREBF2 SRPRB SSBP1
ST3GAL1 STARD13 STEAP1 STEAP2 SUCLG1 SULT1A1 SUOX SURF4 TANC1 TARDBP TARS3 TBCEL TBX3 TECR TEFM TFPT THEM4 THNSL1 THTPA TIMM17B TIMM22 TIMM50 TLCD1 TLE3 TM7SF2
TM9SF1 TMED2 TMED3 TMEM123 TMEM134 TMEM168 TMEM184C TMEM205 TMEM38B TMEM65 TMEM87A TMT1A TNRC18 TNRC6C TPCN1 TRAP1 TRERF1 TRMU TRUB1 TSEN15 TSEN54 TSLIG3B TSTD1 TTC13 TTC19
TTC21B TTLL12 TUBA4A TUFM TXNRD2 TYSND1 UAP1 UBA3 UQCRC1 URM1 USP40 USP54 UTS2 UVSSA VDAC3 VPS37C XIRP2 XPA XPOT YIPF6 ZBTB2 ZBTB7B ZDHHC17 ZDHHC6 ZNF579
ZNF768
